Organism: Homo sapiens
Source: Enrichr library Rummagene signatures
Set type: gene sets mined from supplementary tables of open-access papers
Resource: https://rummagene.com/

Labelled down (87):
- SMAD1 (SMAD family member 1)
- NINJ1 (ninjurin 1)
- TNFRSF10B (TNF receptor superfamily member 10b)
- TRABD (TraB domain containing)
- VTN (vitronectin)
- PRSS16 (serine protease 16)
- PLA2G1B (phospholipase A2 group IB)
- MPV17L (MPV17 mitochondrial inner membrane protein like)
- YAP1 (Yes1 associated transcriptional regulator)
- NR5A2 (nuclear receptor subfamily 5 group A member 2)
- TGIF2 (TGFB induced factor homeobox 2)
- RELB (RELB proto-oncogene, NF-kB subunit)
- SMPDL3B (sphingomyelin phosphodiesterase acid like 3B)
- TNFRSF10D (TNF receptor superfamily member 10d)
- SH2D4A (SH2 domain containing 4A)
- NME2P1 (NME2 pseudogene 1)
- SIPA1 (signal-induced proliferation-associated 1)
- SAMHD1 (SAM and HD domain containing deoxynucleoside triphosphate triphosphohydrolase 1)
- RAF1 (Raf-1 proto-oncogene, serine/threonine kinase)
- ODAM (odontogenic, ameloblast associated)
- SNX33 (sorting nexin 33)
- NEDD4 (NEDD4 E3 ubiquitin protein ligase)
- TCIRG1 (T cell immune regulator 1, ATPase H+ transporting V0 subunit a3)
- SLC26A9 (solute carrier family 26 member 9)
- ZBTB16 (zinc finger and BTB domain containing 16)
- RETSAT (retinol saturase)
- PACS1 (phosphofurin acidic cluster sorting protein 1)
- SHANK2 (SH3 and multiple ankyrin repeat domains 2)
- NFATC1 (nuclear factor of activated T cells 1)
- RTN4R (reticulon 4 receptor)
- SMO (smoothened, frizzled class receptor)
- TC2N (tandem C2 domains, nuclear)
- OASL (2'-5'-oligoadenylate synthetase like)
- UBA7 (ubiquitin like modifier activating enzyme 7)
- TJP1 (tight junction protein 1)
- MMP14 (matrix metallopeptidase 14)
- SPRY1 (sprouty RTK signaling antagonist 1)
- PBLD (phenazine biosynthesis like protein domain containing)
- TNFRSF10A (TNF receptor superfamily member 10a)
- WDR77 (WD repeat domain 77)
- GPRC5A (G protein-coupled receptor class C group 5 member A)
- MAPK6 (mitogen-activated protein kinase 6)
- SEMA4G (semaphorin 4G)
- RBPJ (recombination signal binding protein for immunoglobulin kappa J region)
- GDF15 (growth differentiation factor 15)
- MKNK1 (MAPK interacting serine/threonine kinase 1)
- TK1 (thymidine kinase 1)
- TRAF4 (TNF receptor associated factor 4)
- NHSL3 (NHS like 3)
- IRF5 (interferon regulatory factor 5)
- PLEK2 (pleckstrin 2)
- SRPK1 (SRSF protein kinase 1)
- PLA2G10 (phospholipase A2 group X)
- TNNI2 (troponin I2, fast skeletal type)
- MTR (5-methyltetrahydrofolate-homocysteine methyltransferase)
- NME2 (NME/NM23 nucleoside diphosphate kinase 2)
- OTUD7B (OTU deubiquitinase 7B)
- IDE (insulin degrading enzyme)
- PIWIL4 (piwi like RNA-mediated gene silencing 4)
- PLBD1 (phospholipase B domain containing 1)
- NME1-NME2 (NME1-NME2 readthrough)
- PSMB10 (proteasome 20S subunit beta 10)
- PPARD (peroxisome proliferator activated receptor delta)
- TMEM97 (transmembrane protein 97)
- MUC1 (mucin 1, cell surface associated)
- SGK1 (serum/glucocorticoid regulated kinase 1)
- PPRC1 (PPARG related coactivator 1)
- TMPRSS2 (transmembrane serine protease 2)
- NFE2L3 (NFE2 like bZIP transcription factor 3)
- LRG1 (leucine rich alpha-2-glycoprotein 1)
- PALM3 (paralemmin 3)
- TNFRSF10C (TNF receptor superfamily member 10c)
- TRAF7 (TNF receptor associated factor 7)
- TPBG (trophoblast glycoprotein)
- NFKB2 (nuclear factor kappa B subunit 2)
- SLC41A1 (solute carrier family 41 member 1)
- RBM38 (RNA binding motif protein 38)
- TPD52L1 (TPD52 like 1)
- MLEC (malectin)
- SPTBN5 (spectrin beta, non-erythrocytic 5)
- SMAGP (small cell adhesion glycoprotein)
- TLR3 (toll like receptor 3)
- LTF (lactotransferrin)
- LNX2 (ligand of numb-protein X 2)
- ZYX (zyxin)
- RNF144B (ring finger protein 144B)
- OTX1 (orthodenticle homeobox 1)

Gene set: PMC6547541-13059 2019 1713 MOESM2 ESM.xlsx-Eig DN-Unnamed 44
Study: PMC6547541
